GO term: signal transduction
Species: Candida parapsilosis CDC317
Database: Gene Ontology annotations
Description: The cellular process in which a signal is conveyed to trigger a change in the activity or state of a cell. Signal transduction begins with reception of a signal (e.g. a ligand binding to a receptor or receptor activation by a stimulus such as light), or for signal transduction in the absence of ligand, signal-withdrawal or the activity of a constitutively active receptor. Signal transduction ends with regulation of a downstream cellular process, e.g. regulation of transcription or regulation of a metabolic process. Signal transduction covers signaling from receptors located on the surface of the cell and signaling via molecules located within the cell. For signaling between cells, signal transduction is restricted to events at and within the receiving cell.
Identifier: GO:0007165
Parent terms: is a cellular process; is a regulation of cellular process; part of cell communication; part of signaling; part of cellular response to stimulus
Child terms with annotated genes: G protein-coupled receptor signaling pathway (9); carbohydrate mediated signaling (4); intracellular signal transduction (106)
Aspect: biological process
Evidence codes: IEA electronic annotation

Genes annotated directly: acts upstream of or within, IEA (22):
- BEM3 (Bem3p)
- NIK1 (Nik1p)
- BEM2 (Bem2p)
- LRG1 (Lrg1p)
- STE50 (Ste50p)
- CPAR2_405490 (ATP-binding response regulator)
- RTS1 (protein phosphatase 2A regulatory subunit)
- CPAR2_205920 (uncharacterized protein)
- SAC7 (Sac7p)
- CHK1 (Chk1p)
- CYR1 (adenylate cyclase)
- RSR1 (Ras family GTPase)
- RGA2 (Rga2p)
- SLN1 (Sln1p)
- RAS1 (Ras family GTPase)
- RGD1 (Rgd1p)
- CAG1 (guanine nucleotide-binding protein subunit alpha)
- STE4 (G protein subunit beta)
- PDE2 (3',5'-cyclic-nucleotide phosphodiesterase)
- ECM25 (Ecm25p)
- CPAR2_602100 (uncharacterized protein)
- RHB1 (putative GTPase)

Further genes annotated to more specific terms (104):
CDC42 CSC25 LTE1 CPAR2_102450 IML1 CPAR2_808940 CPAR2_703550 PLC1 CRL1 HOG1 SSK1 MRE11 RAC1 STE2 CPAR2_201980 SNF1 IPL1 ECM33 CPAR2_700290 SOG2 DCK1 ORC1 MEC1 GCN1 SRV2
IRA2 ASC1 BMH1 GCN2 HAC1 CPAR2_206470 CPAR2_106790 RFC2 SKN7 CPAR2_700300 RHO2 STE18 CPAR2_603430 CDC14 SCH9 STE3 SKI2 CMP1 CBK1 GDI1 GLE2 TEM1 GPA2 CPAR2_204400 CPAR2_205010
BUD5 YPD1 RAD53 CPAR2_702230 TSC11 SST2 HTA2 TEL1 PLD1 ROM2 CPAR2_301780 CPAR2_802540 FLC2 RIM15 CPAR2_500770 TOR1 GIN4 CPAR2_212280 KOG1 CPAR2_204480 CDH1 RHO3 DDC1 MAD2 CDC24
DBF2 MOB2 CPAR2_110050 CPAR2_500780 CDC15 UBC4 CDC45 CPAR2_407680 KAR2 IRE1 BUB1 CDC5 CPAR2_405340 SRR1 CDC7 CDC6 RAD50 CAS4 CPAR2_301850 RCN1 TPK2 CSM3 CDC28 SSK2 BCY1
TCO89 CDC48 CPAR2_602210 CPAR2_603660
